Peripheral Nerve Sheath Neoplasm
Homo sapiens, DisGeNET, curated associations

UMLS: C0751689
Class: Neoplastic Process

Associated genes (5):
- CDKN2A (cyclin dependent kinase inhibitor 2A): score 0.31; CTD; 1 papers
- NF1 (neurofibromin 1): score 0.31; CTD; 2 papers
- EED (embryonic ectoderm development): score 0.30; CTD; 1 papers
- SUZ12 (SUZ12 polycomb repressive complex 2 subunit): score 0.30; CTD; 2 papers
- FOXR2 (forkhead box R2): score 0.30; CTD; 1 papers
